microRNA set: CHP1
Species: Homo sapiens
Database: miEAA, NPInter mature

microRNAs (4):
hsa-miR-146b-5p, hsa-miR-7153-5p, hsa-miR-615-3p, hsa-miR-146a-3p
